# mood disorder

Organism: Danio rerio
Source: Alliance of Genome Resources disease annotations
Further genes annotated only to more specific terms: 309
Evidence codes: IEA electronic annotation; TAS traceable author statement

A cognitive disorder that involves a disturbance in mood as the predominant underlying feature.

Associated genes (16):
- adcy9a (adenylate cyclase 9a): implicated via orthology, IEA based on ADCY9 (Hsa)
- bdnf (brain derived neurotrophic factor): marker via orthology, IEA based on BDNF (Hsa)
- c3a.1 (complement C3a, tandem duplicate 1): marker via orthology, IEA based on C3 (Hsa)
- c3a.2 (complement C3a, tandem duplicate 2): marker via orthology, IEA based on C3 (Hsa)
- c3a.3 (complement C3a, tandem duplicate 3): marker via orthology, IEA based on C3 (Hsa)
- c3a.4 (complement C3a, tandem duplicate 4): marker via orthology, IEA based on C3 (Hsa)
- c3a.6 (complement C3a, tandem duplicate 6): marker via orthology, IEA based on C3 (Hsa)
- c3b.1 (complement C3b, tandem duplicate 1): marker via orthology, IEA based on C3 (Hsa)
- c3b.2 (complement C3b, tandem duplicate 2): marker via orthology, IEA based on C3 (Hsa)
- nr3c1 (nuclear receptor subfamily 3, group C, member 1 (glucocorticoid receptor)): implicated, TAS (s357) PMID:37525888
- polg (polymerase (DNA directed), gamma): implicated via orthology, IEA based on Polg (Mmu)
- raraa (retinoic acid receptor, alpha a): marker via orthology, IEA based on RARA (Hsa)
- rarab (retinoic acid receptor, alpha b): marker via orthology, IEA based on RARA (Hsa)
- sat1a.1 (spermidine/spermine N1-acetyltransferase 1a, duplicate 1): implicated via orthology, IEA based on SAT1 (Hsa)
- sat1a.2 (spermidine/spermine N1-acetyltransferase 1a, duplicate 2): implicated via orthology, IEA based on SAT1 (Hsa)
- sat1b (spermidine/spermine N1-acetyltransferase 1b): implicated via orthology, IEA based on SAT1 (Hsa)

Identifier: DOID:3324
Synonyms: affective disorder; affective disorders; episodic mood disorder; mood disorders
Parent terms: is a cognitive disorder
Child terms with annotated genes: depressive disorder (239); bipolar disorder (93)
